# P3.p hermaphrodite

Organism: Caenorhabditis elegans
Source: WormBase anatomy annotations

descendent cell of post-embryonic blast cell P3, posterior in hermaphrodite.

Genes expressed here (63):
- smo-1 (Small ubiquitin-related modifier): WBPaper00024467
- apr-1 (Adenomatous polyposis coli protein;Adenomatous polyposis coli protein-related protein 1): WBPaper00003991
- lin-53 (putative histone-binding protein lin-53): WBPaper00003329
- trr-1 (Transcription-associated protein 1): WBPaper00013412
- dab-1 (PID domain-containing protein): WBPaper00006219
- lin-14 (Protein lin-14): WBPaper00001137; WBPaper00001468
- sur-2 (Mediator of RNA polymerase II transcription subunit 23): WBPaper00002286
- lag-2 (Protein lag-2): WBPaper00006450
- unc-62 (Homeobox protein unc-62): WBPaper00029055; WBPaper00035102
- lin-12 (lin-12/Notch intracellular domain): WBPaper00003203; WBPaper00002277; WBPaper00041920
- let-23 (Receptor tyrosine-protein kinase let-23;receptor protein-tyrosine kinase): WBPaper00003566
- ceh-20 (Homeobox protein ceh-20): WBPaper00025016; WBPaper00028766; WBPaper00035102
- atg-4.1 (Cysteine protease atg-4.1): WBPaper00029055
- ref-2 (Zinc finger transcription factor ref-2): WBPaper00005355
- ddb-1 (DNA damage-binding protein 1): WBPaper00028868
- dpy-22 (Mediator of RNA polymerase II transcription subunit 12): WBPaper00005632
- daf-12 (Nuclear hormone receptor HR3;Nuclear hormone receptor family member daf-12): WBPaper00004181
- osm-11 (Notch ligand osm-11): WBPaper00032102
- eor-1 (C2H2-type domain-containing protein;Zinc finger protein): WBPaper00005344
- set-2 (Histone-lysine N-methyltransferase set-2): WBPaper00032309; WBPaper00035979
- lip-1 (Dual specificity protein phosphatase lip-1): WBPaper00004542
- set-16 (PHD-type domain-containing protein): WBPaper00035979
- lin-25 (Protein lin-25): WBPaper00003330
- lin-39 (Homeobox protein lin-39): WBPaper00001767; WBPaper00003007; WBPaper00027035; 1 more
- lin-35 (Retinoblastoma-like protein homolog lin-35): WBPaper00003329
- sem-4 (Spalt-like protein sem-4): WBPaper00004300
- vav-1 (Protein vav;Protein vav-1): WBPaper00026909
- ect-2 (Protein ECT2): WBPaper00026774
- sem-5 (Sex muscle abnormal protein 5): WBPaper00027119
- lin-13 (Zinc finger protein lin-13): uncertain, WBPaper00004202
- sop-3 (Mediator complex subunit 1;Mediator of RNA polymerase II transcription subunit 1.1): WBPaper00004616
- mir-84 (ncRNA): WBPaper00025025
- smp-1 (Sema domain-containing protein;Semaphorin-1A): WBPaper00025240
- nhr-25 (Nuclear hormone receptor family member nhr-25): WBPaper00024419
- egl-18 (Putative transcription factor egl-18): WBPaper00005609
- evl-20 (ADP-ribosylation factor-like protein 2): WBPaper00005256
- wdr-5.1 (WD repeat-containing protein wdr-5.1): WBPaper00032309
- lin-36 (Protein lin-36): WBPaper00003632
- alx-1 (Apoptosis-linked gene 2-interacting protein X 1): WBPaper00026869
- alg-1 (Protein argonaute-1): WBPaper00034755
- puf-8 (PUM-HD domain-containing protein): WBPaper00028346
- gon-14 (HAT C-terminal dimerization domain-containing protein): WBPaper00026963
- cki-2 (Cyclin-dependent kinase inhibitor domain-containing protein): WBPaper00034720
- sel-2 (Putative neurobeachin homolog): WBPaper00028987 | uncertain, WBPaper00005281
- dpl-1 (Transcription factor dpl-1): WBPaper00004635
- set-1 (Histone-lysine N-methyltransferase set-1;SET domain-containing protein): WBPaper00005352
- acds-10 (Acyl-CoA dehydrogenase family member 11): WBPaper00026909
- let-765 (Protein strawberry notch homolog): WBPaper00036029
- let-60 (Ras protein let-60): WBPaper00003049
- chw-1 (CHp/Wrch Rho-like protein homolog): WBPaper00047137
- vrk-1 (Serine/threonine-protein kinase VRK1): WBPaper00035100
- pry-1 (Axin-like protein pry-1): WBPaper00005278
- sel-8 (Protein lag-3): WBPaper00004207
- let-418 (Protein let-418): WBPaper00004491
- sur-5 (Acetoacetyl-CoA synthetase): WBPaper00003142
- let-502 (Rho-associated protein kinase let-502): WBPaper00041530
- eor-2 (EOR-2): WBPaper00005344
- cki-1 (Cyclin-dependent kinase inhibitor 1): WBPaper00003201; WBPaper00029059
- bar-1 (Beta-catenin/armadillo-related protein 1): WBPaper00003200
- plx-1 (Sema domain-containing protein): WBPaper00005257; WBPaper00025240
- sel-1 (S5 DRBM domain-containing protein): WBPaper00002660
- eps-8 (SAM domain-containing protein;SH3 domain-containing protein): WBPaper00027626
- lin-31 (Protein lin-31): WBPaper00003078; WBPaper00004442

Identifier: WBbt:0008112
Parent terms: is a P3.p; is a vulval precursor cell
